3-methylglutaconic aciduria type 7b
Homo sapiens, Alliance of Genome Resources disease annotations

A 3-methylglutaconic aciduria that has material basis in homozygous or compound heterozygous loss-of-function mutations in the CLPB gene on chromosome 11q13.4.

Identifier: DOID:0081134
Synonyms: 3-methylglutaconic aciduria, type VIIB; 3-methylglutaconic aciduria, type VIIB, autosomal recessive; 3-methylglutaconic aciduria with cataracts, neurologic involvement and neutropenia; MEGCANN; MGCA7B
Parent terms: is a autosomal recessive disease; is a 3-methylglutaconic aciduria type 7
Evidence codes: IAGP association of genotype and phenotype

Associated genes (1):
- CLPB (ClpB family mitochondrial disaggregase): implicated, IAGP
